Phenotype: indirect flight muscle motor neuron DLMN4
Species: Drosophila melanogaster
Database: FlyBase phenotype annotations (phenotypic class, or the anatomical structure affected)
Description: Motor neuron that innervates the dorsal longitudinal indirect flight muscle 4 (45c) (Ikeda and Koenig, 1988). Its soma is found ipsilateral to its innervated muscle, ventrally at the border between the pro- and meso-thoracic neuromeres, clustered with the somas of DLMN1-3 (Ikeda and Koenig, 1988). Its large soma is in a relatively ventral posterior position within the cluster (Ikeda and Koenig, 1988). A branch travels towards the dorsal midline of the mesothoracic neuromere and has dendritic arborization mainly ipsilaterally, with some also contralaterally (Ikeda and Koenig, 1988). Its axon exits the ventral nerve cord in the posterior dorsal mesothoracic nerve (Ikeda and Koenig, 1988).
Identifier: FBbt:00004078
Synonyms: DLMN4; flight muscle motor neuron DLM4; indirect flight flight muscle 45c motor neuron; indirect flight flight muscle DLM4 motor neuron; indirect flight muscle motor neuron DLMNc; indirect flight muscle motor neuron MN4
Parent terms: is a DLM motor neuron

Genes whose perturbation gives this phenotype (1):
- hiw (highwire): hiw<ND8> PMID:16237161; hiw<ΔN> PMID:16237161; hiw<EMS> PMID:10839352
